FGFR4 (fibroblast growth factor receptor 4)
Homo sapiens, KEA3, PhosphoSitePlus 2021 library

Content: substrates from PhosphoSitePlus

Substrates (2):
FGFR4, STK4
